Organism: Homo sapiens
Source: DGIdb

Targets (5):
- CHRM1 (cholinergic receptor muscarinic 1): agonist; GuideToPharmacology, TTD
- CHRM2 (cholinergic receptor muscarinic 2): agonist; GuideToPharmacology
- CHRM3 (cholinergic receptor muscarinic 3): agonist; GuideToPharmacology
- CHRM4 (cholinergic receptor muscarinic 4): agonist; GuideToPharmacology
- CHRM5 (cholinergic receptor muscarinic 5): agonist; GuideToPharmacology

Compound: ARECOLINE
